# box C/D sno(s)RNA binding

Organism: Drosophila melanogaster
Source: Gene Ontology annotations
Aspect: molecular function
Evidence codes: IDA direct assay

Binding to a box C/D small nucleolar RNA.

Genes annotated directly (1):
- WDR79 (WD repeat domain 79): enables, IDA PMID:19285445

Identifier: GO:0034512
Parent terms: is a snoRNA binding
